# glomerular parietal epithelial cell development

Organism: Sus scrofa
Source: Gene Ontology annotations
Aspect: biological process
Evidence codes: IEA electronic annotation

The process whose specific outcome is the progression of a glomerular parietal epithelial cell over time, from its formation to the mature structure. Glomerular parietal epithelial cells are specialized epithelial cells that form tight junctions as a barrier to protein transport.

Genes annotated directly (1):
- FOXJ1 (forkhead box J1): involved in, IEA

Identifier: GO:0072016
Synonyms: Bowman's capsule development
Parent terms: is a glomerular epithelial cell development; is a animal gross anatomical part developmental process; part of glomerular parietal epithelial cell differentiation
